# deoxycytidyl transferase activity

Organism: Bos taurus
Source: Gene Ontology annotations
Aspect: molecular function
Evidence codes: IEA electronic annotation

Catalysis of the insertion of a dCMP residue opposite a template abasic site in DNA.

Genes annotated directly (1):
- REV1 (REV1 DNA directed polymerase): enables, IEA

Identifier: GO:0017125
Parent terms: is a nucleotidyltransferase activity
